Relations of Homo sapiens B3GALNT2 in MSigDB transcription factor motif sets, through Pathway Commons

B3GALNT2 has its expression controlled by MECOM; REPIN1; TFAP4.